Cell type: T cells, Marrow
Species: Mus musculus
Database: singleCellBase
Papers: The bone marrow microenvironment of pre-B acute lymphoblastic leukemia at single-cell resolution
Tissue: Marrow

Markers, PMID 33154494 (2):
- Cd3d (CD3 antigen, delta polypeptide)
- Trbc2 (T cell receptor beta, constant 2)
